# Thickened ribs

Organism: Homo sapiens
Source: Human Phenotype Ontology gene annotations

Increased thickness (diameter) of ribs.

Genes with this phenotype in their diseases (7):
- GLB1 (galactosidase beta 1): GM1 gangliosidosis type 1 (OMIM:230500)
- GNS (glucosamine (N-acetyl)-6-sulfatase): mucopolysaccharidosis type 3D (OMIM:252940)
- HGSNAT (heparan-alpha-glucosaminide N-acetyltransferase): mucopolysaccharidosis type 3C (OMIM:252930)
- MAN2B1 (mannosidase alpha class 2B member 1): Alpha-mannosidosis, infantile form (ORPHA:309282, occasional)
- NAGLU (N-acetyl-alpha-glucosaminidase): mucopolysaccharidosis type 3B (OMIM:252920)
- SGSH (N-sulfoglucosamine sulfohydrolase): mucopolysaccharidosis type 3A (OMIM:252900)
- SOST (sclerostin): craniodiaphyseal dysplasia, autosomal dominant (OMIM:122860)

Identifier: HP:0000900
Parent terms: is a Abnormal rib morphology
